Organism: Homo sapiens
Source: Harmonizome dataset GO Biological Process Annotations
Set type: biological process
Association: gene-biological process associations from curated gene annotations
Measurement: association by literature curation

Genes (221):
PLG, PPARG, SERPINC1, MUL1, WNT4, APOA1, SERPINB2, FEM1A, DRD2, C1QTNF12, PLXNA3, ELANE, THBS1, PROC, MMP26, IL10, UBASH3B, IRF3, TIPE2, NDFIP1, EIF2AK2, PDGFA, GPX1, PDGFRA, NRP1,
WNT3, SELENOS, NLRP12, GRIN3A, NR1H3, OTULIN, KNG1, ISL1, ALOX12, SPX, SLIT1, CLN3, HMGCR, EPHA4, TIGAR, PTGER4, SLIT2, ADORA1, RORA, KLKB1, SAA1, UCN, DVL1, DEFB114, APOH,
ADAMTS18, IL4, MVK, ITCH, ANXA2, LZTS1, TSPAN6, C1QTNF1, GRID2, APOE, PDGFB, GP1BA, TNR, DUSP10, MICB, TNFRSF1B, NOD2, QSOX1, CHID1, IL2RA, MEFV, NFKBIL1, IL2, PADI2, CCL2,
MTOR, DRD1, NOTCH1, ABR, PSMB4, GP5, RABGEF1, F12, LTF, FFAR4, SERPINE1, TYRO3, SHARPIN, TRIM38, NT5E, UACA, METRNL, SEMA3F, WNT5A, SERPINE2, CNR2, IFT54, SEMA5A, MAPK7, SMAD3,
GPX2, HTRA1, GSTP1, CD276, PLAT, CCK, GHRL, THBD, TMPRSS6, TP53, PTEN, C5AR2, KLF4, PTPN2, PBK, ACP5, NPFF, GATA3, ACOD1, ADIPOQ, BCR, SERPINF2, WNT3A, VTN, CALCRL,
F2, RPS19, CYP4F2, CHMP4B, NFKB1, SERPING1, CYP4F12, SEMA3A, PLAUR, KANK2, IER3, NPC1, BBS4, PGLYRP1, NLRX1, NOS3, PPARD, AIF1, ROBO2, ASH1L, SIGIRR, C1QBP, APOD, CTNNA2, IL22RA2,
NRXN1, PRKG1, ANGPT2, FOXP3, LEP, PLAU, ADA, ZFP36, C1QTNF3, TFF2, KLK8, ROBO1, GBA1, F11, FOXF1, TNFRSF1A, PPM1B, SIRT2, SPP1, IFIT1, MMP28, C5, TEK, PTPRO, TSPAN8,
DRD3, BBS2, FABP7, CPB2, NLRP3, IL20RB, GPER1, CARTPT, TRIB1, PINK1, ADCYAP1, SOCS3, DHX58, EDN1, PROS1, GHSR, TNFAIP3, CASK, GJA1, IL12B, NENF, APCS, GREM1, KRT1, CD34,
PCBP2, FGF2, CD109, NRBP2, SLC6A3, PTGIS, HRG, PRKCD, SCFD1, PPARA, SERPINF1, TARBP2, PRDM1, GRIN1, CHMP4A, MKKS, INS, CXCL13, CACTIN, SNAI2, TNFAIP6

Gene list: negative regulation of response to external stimulus
Any process that stops, prevents, or reduces the frequency, rate or extent of a response to an external stimulus. (Gene Ontology, GO_0032102)
Link: http://amigo.geneontology.org/amigo/term/GO:0032102
